Gene list: signal transduction in response to dna damage
Species: Homo sapiens
Database: Harmonizome dataset GO Biological Process Annotations
Description: A cascade of processes induced by the detection of DNA damage within a cell. (Gene Ontology, GO_0042770)
Link: http://amigo.geneontology.org/amigo/term/GO:0042770
Set type: biological process
Association: gene-biological process associations from curated gene annotations
Measurement: association by literature curation

Genes (102):
ABL1 ATM ATRX BATF BCL3 BID BRCA1 BRCA2 CASP2 CASP9 CDC5L CDK2 CDKN1A CDKN1B CEP63 CHEK2 COP1 CRADD E2F7 FOXM1 FOXO3 GADD45A GML GRB2 GTSE1
HIPK2 ING4 KAT5 MAD2L2 MAPK14 MDM2 MDM4 MIF MUC1 MYO6 NBN NDRG1 PAXIP1 PGAP2 PIDD1 PML PRKDC PRPF19 PSMA1 PSMA2 PSMA3 PSMA4 PSMA5 PSMA6 PSMA7
PSMA8 PSMB1 PSMB10 PSMB11 PSMB2 PSMB3 PSMB4 PSMB5 PSMB6 PSMB7 PSMB8 PSMB9 PSMC1 PSMC2 PSMC3 PSMC4 PSMC5 PSMC6 PSMD1 PSMD10 PSMD11 PSMD12 PSMD13 PSMD14 PSMD2
PSMD3 PSMD4 PSMD5 PSMD6 PSMD7 PSMD8 PSMD9 PSME1 PSME2 PSME3 PSME4 PSMF1 RPS27A RPS6KA6 SMC1A SOX4 SP100 TFAP4 TP53 TP63 TP73 TRIAP1 UBA52 UBB UBC
USP10 WNT1
